Organism: Homo sapiens
Source: Human Phenotype Ontology gene annotations

Genes with this phenotype in their diseases (2):
- MLH1 (mutL homolog 1): Muir-Torre syndrome (OMIM:158320)
- MSH2 (mutS homolog 2): Muir-Torre syndrome (OMIM:158320)

Phenotype: Benign genitourinary tract neoplasm
A non-malignant neoplasm of the genitourinary system.
Identifier: HP:0006778
Synonyms: Benign genitourinary tract tumor; Benign genitourinary tract tumour; Benign GU tract neoplasm
Parent terms: is a Neoplasm of the genitourinary tract
